ALX4 (ALX homeobox 4)
Homo sapiens, ChEA3 tissue library, retina

Content: genes co-expressed with the factor in samples of this tissue

Co-expressed genes (300):
DES, PLVAP, ADH1C, PITX2, STATH, MGP, MSMB, CASQ2, ATP2A1, PLA2G2A, MYH1, CKM, TRAV28, TNXB, AQP7P5, FMOD, SYNPO2, TNNT3, ISLR, FABP4, MYOM1, ACTA1, OGN, SERPING1, NRAP,
MYBPC1, TGFB3, FIBIN, ANGPTL7, MYH2, DMRTA2, CXCL17, LMX1B, MMP10, IGLV8-61, ASB5, RARRES1, MYH7, IL20RB, GPHB5, MYOC, CLDN8, NEB, KRT13, KERA, FAM3D, MYH11, GJB6, APOD, CEACAM6,
TNNI2, DSG1, KRT12, CLCA4, IFITM1, ADH7, BMP5, TACSTD2, CFB, CALML3, KRT3, MYL2, MB, AEBP1, HCG22, SLC34A2, MYF6, PID1, AQP5, ALDH3A1, PPP1R12B, OPTC, GJB2, ACTN2, UPK3BL1,
EDN3, CCL21, UPK1B, TMEM100, STAC3, SLPI, FMO2, KIAA0040, CLCA2, ITGA8, TMEM273, AOC3, ETNPPL, RPS23P8, HCAR2, RBBP8NL, MYL1, APOBEC3A, MLANA, TCAP, XDH, UBL4B, MYL10, SCEL, IGHV1-58,
OAT, VIT, AOC2, TSPAN1, CCKAR, MUC21, ST14, PTGDR, KRT5, CHI3L2, CAPNS2, IL1RN, EMILIN2, SMPX, CEACAM5, KRT4, FOXC1, COL17A1, VGLL1, UNC45B, FOXE3, FAM20A, IRAG1, EVPL, AMPD1,
KRT24, ESRP1, MYL11, LSP1, FP325317.1, C1QTNF7, SH3BGR, MYF5, KRT16P4, CMYA5, IGHV4-55, GPHA2, GRP, NTN1, MYOT, P2RY14, LYPD3, SIGLEC1, KRT15, TBX15, MYOZ1, ASB10, IGHV1-24, LEPR, LGALS7,
TNNC2, UNC93A, RGS5, CRYBA1, ANP32BP2, CHI3L1, ERICH5, CHRM3, CRYBB2, TP63, CRYBA2, IGF2, PPP1R1B, CXCL14, CBLC, SYT8, CRYGS, OMD, LAD1, TMPRSS4, AC011513.3, S100A14, DSP, LYVE1, PODN,
ITGB6, MIP, MUSTN1, CRYBA4, GJA3, RHOU, C1orf116, DCN, TXLNB, HCAR3, TMPRSS11D, ATP6V1C2, MYH15, MFSD6L, PPL, MARCO, GPR87, PRELP, RGS2, CSTA, F5, OTOP2, PTK6, ABRA, MYH3,
BFSP1, GPR15LG, DUOXA1, RP11-158I9.1, IGFBP4, LDB3, CRYBB3, CCL23, CSRP3, MPZL2, GJA8, KLHL41, DSC3, TNS4, ADH1B, F13A1, COMP, HSD11B1, SCGB2A1, RP11-100N3.2, FGFBP2, RP11-811J10.1, ZNF750, ALOX15B, BFSP2,
TLE2, EHF, MEDAG, RAB28P3, CRYBB1, TUBAL3, MYH13, MRPS18CP4, HMGN2P36, GBP2, HPGD, IGKV3-7, GALNT3, B3GNT3, SCARA5, RP11-94P11.3, AGR2, OR5B3, COL21A1, SLC13A4, SFRP4, PPDPFL, SLC6A14, PERP, GJB5,
FGF7, OLFML3, MT-ND4, MUC20P1, EFHD1, ELF3, MYH4, DUOX2, AQP3, IGHA2, CRYAB, MAFB, CA3, MMP3, ATP1A2, FHL1, CPAMD8, SLAMF6P1, DSG3, TMOD1, ENO3, TMEM114, CALML5, PRX, ATP2A2,
SCNN1A, RSPO4, RP11-489M13.3, PPP1R3A, RP11-284L19.1, ALDH1A1, EIF4HP2, TNFSF10, IRF6, THBS4, S100A9, FKBP5, RERG, LIM2, RP11-380D15.2, PIGR, GNA15, SOX1, CCDC69, VCAM1, CAMP, TC2N, RP11-21C4.5, PPP1R12A, CES1
